Organism: Homo sapiens
Source: DisGeNET, curated associations
Class: Neoplastic Process

Associated genes (15):
- BUB1B (BUB1 mitotic checkpoint serine/threonine kinase B): score 0.30; CTD; 1 papers
- CD9 (CD9 molecule): score 0.30; CTD; 1 papers
- DMRT1 (doublesex and mab-3 related transcription factor 1): score 0.30; CTD; 1 papers
- PHC1 (polyhomeotic homolog 1): score 0.30; CTD; 1 papers
- ERCC1 (ERCC excision repair 1, endonuclease non-catalytic subunit): score 0.30; CTD; 1 papers
- ERCC4 (ERCC excision repair 4, endonuclease catalytic subunit): score 0.30; CTD; 1 papers
- KITLG (KIT ligand): score 0.30; CTD; 2 papers
- POU5F1 (POU class 5 homeobox 1): score 0.30; CTD; 1 papers
- SCNN1A (sodium channel epithelial 1 subunit alpha): score 0.30; CTD; 1 papers
- SLC2A3 (solute carrier family 2 member 3): score 0.30; CTD; 1 papers
- TRIP13 (thyroid hormone receptor interactor 13): score 0.30; CTD; 1 papers
- GDF3 (growth differentiation factor 3): score 0.30; CTD; 1 papers
- ATF7IP (activating transcription factor 7 interacting protein): score 0.30; CTD; 1 papers
- NANOG (Nanog homeobox): score 0.30; CTD; 1 papers
- DPPA3 (developmental pluripotency associated 3): score 0.30; CTD; 1 papers

Disease: Neoplasms, Embryonal and Mixed
UMLS: C0205852
